microRNA set: ZNF513
Species: Homo sapiens
Database: miEAA, NPInter mature

microRNAs (10):
- hsa-miR-378a-5p
- hsa-miR-378d
- hsa-miR-378f
- hsa-miR-422a
- hsa-miR-378h
- hsa-miR-378c
- hsa-miR-331-3p
- hsa-miR-378e
- hsa-miR-378b
- hsa-miR-378i
